Organism: Danio rerio
Source: Alliance of Genome Resources disease annotations
Evidence codes: IEA electronic annotation

Associated genes (1):
- s1pr2 (sphingosine-1-phosphate receptor 2): implicated via orthology, IEA based on S1PR2 (Hsa), S1pr2 (Mmu)

Disease: autosomal recessive nonsyndromic deafness 68
An autosomal recessive nonsyndromic deafness that has material basis in mutation in the S1PR2 gene on chromosome 19p13.
Identifier: DOID:0110519
Synonyms: autosomal recessive deafness 68; AUTOSOMAL RECESSIVE NONSYNDROMIC HEARING LOSS 68; DFNB68; S1PR2-RELATED CONDITION
Parent terms: is a autosomal recessive nonsyndromic deafness
